MP_ENLARGED_SALIVARY_GLAND
Mus musculus, MSigDB 2026.2.Mm, Mammalian Phenotype Ontology

increased size of the saliva-secreting glands of the oral cavity

Exact source: MP:0009516

Members (5):
- Cyp19a1 (cytochrome P450, family 19, subfamily a, polypeptide 1)
- Mpl (Mpl proto-oncogene, thrombopoietin receptor)
- Pgbd5 (piggyBac transposable element derived 5)
- Phrf1 (PHD and ring finger domains 1)
- Polb (polymerase (DNA directed), beta)
